Organism: Homo sapiens
Source: Harmonizome dataset GO Molecular Function Annotations
Set type: molecular function
Association: gene-molecular function associations from curated gene annotations
Measurement: association by literature curation

Genes (8):
ALDH1L1, ALDH1L2, FTCD, SHMT2, MTFMT, GART, ATIC, SHMT1

Gene set: hydroxymethyl-, formyl- and related transferase activity
Catalysis of the transfer of a hydroxymethyl- or formyl group from one compound (donor) to another (acceptor). (Gene Ontology, GO_0016742)
Link: http://amigo.geneontology.org/amigo/term/GO:0016742
